GO term: transition metal ion binding
Species: Xenopus laevis
Database: Gene Ontology annotations
Description: Binding to a transition metal ions; a transition metal is an element whose atom has an incomplete d-subshell of extranuclear electrons, or which gives rise to a cation or cations with an incomplete d-subshell. Transition metals often have more than one valency state. Biologically relevant transition metals include vanadium, manganese, iron, copper, cobalt, nickel, molybdenum and silver.
Identifier: GO:0046914
Parent terms: is a metal ion binding
Child terms with annotated genes: iron ion binding (150); copper ion binding (27); zinc ion binding (761); nickel cation binding (1); manganese ion binding (27); molybdenum ion binding (4); cobalt ion binding (2)
Aspect: molecular function
Further genes annotated only to more specific terms: 968
Evidence codes: IEA electronic annotation

Genes annotated directly: enables, IEA (8):
aplp1.S, app.L, s100p.L, alkbh8.S, aplp1.L, app.S, aplp2.L, aplp2.S
